urinary tract infection
Rattus norvegicus, Rat Genome Database disease ontology annotations

An urinary system disease that is characterized by an infection in any part of the urinary system, including the kidneys, ureters, bladder or urethra.

Identifier: DOID:0080784
Synonyms: urinary tract infections; UTI
Parent terms: is a bacterial infectious disease; is a urinary system disease
Child terms with annotated genes: urinary schistosomiasis (4); bacteriuria (1)
Evidence codes: IEP expression pattern; ISO sequence orthology

Genes annotated directly (12):
- Cxcr1 (C-X-C motif chemokine receptor 1): ISO PMID:21151974
- Cxcr2 (C-X-C motif chemokine receptor 2): ISO PMID:18401338
- Hspa1a (heat shock protein family A (Hsp70) member 1A): ISO PMID:20379347
- Hspa1b (heat shock protein family A (Hsp70) member 1B): ISO PMID:20379347
- Il18 (interleukin 18): IEP PMID:19171043
- Il1a (interleukin 1 alpha): IEP PMID:19171043; ISO PMID:21690238
- Il1b (interleukin 1 beta): IEP PMID:19171043; ISO PMID:20886104
- Lcn2 (lipocalin 2): ISO PMID:24937428 | ameliorates, ISO PMID:24937428 | disease progression, ISO PMID:25398327 | treatment, ISO PMID:24937428
- Nos2 (nitric oxide synthase 2): ISO from CTD PMID:9011564
- Pomc (proopiomelanocortin): ISO from CTD PMID:6254450
- Tlr2 (toll-like receptor 2): susceptibility, ISO PMID:18001294
- Tlr4 (toll-like receptor 4): ISO PMID:21151974 | susceptibility, ISO PMID:19543401

Shown not to apply (1):
- Cxcr1 : no association, ISO PMID:38339925

Further genes annotated to more specific terms (5):
- Cd1d1 (CD1d1 molecule)
- Clec4m (C-type lectin domain family 4 member M)
- Ctla4 (cytotoxic T-lymphocyte-associated protein 4)
- Il5 (interleukin 5)
- Stat6 (signal transducer and activator of transcription 6)
